ARL6IP5 (Homo sapiens): relations recorded in MSigDB transcription factor motif sets

ARL6IP5 has its expression controlled by ELF1; ETS2; MEF2A; MSX1; REPIN1; SP1; STAT1; TCF3.